# RPMI-7951

Organism: Homo sapiens
Source: Harmonizome dataset COSMIC Cell Line Gene Mutation Profiles
Set type: cell line
Association: gene-cell line associations by mutation of gene in cell line
Measurement: gene mutation by data aggregation

Human skin malignant melanoma cells that can be ordered from ATCC. This is a hyperdiploid human cell line with the modal chromosome number of 49, occurring in 24% of cells. Polyploid cells occurred at 22%, which is high. Cells are adherent, and were first harvested in 1971 from a metastatic site in a lymph node. (Experimental Factor Ontology, EFO_0005712)

Genes (374):
ABCB7, ABHD11, ABI3BP, ACMSD, ADGRF2P, ADNP, ADRA1A, AFF2, AGAP2, AK2, AKAP9, ALPK2, AMIGO2, ANKRD36C, AQP4, ARFGEF2, ARHGAP23, ARHGAP35, ARHGAP44, ARHGEF1, ARHGEF26, ARMC10, ARSH, ASAP1, ASB14,
ASPG, ATF7IP2, ATP2C1, BAG6, BOD1L1, BOLA1, BRAF, C2CD3, C7, CABP7, CACNA1H, CACNA1S, CALHM5, CAMK2A, CAND2, CBR3, CBY2, CCDC102B, CCDC180, CCDC73, CCDC88C, CCDC9, CCNT1, CDC40, CDCA5,
CDH18, CDK13, CEACAM19, CELSR3, CEP120, CHD3, CHD5, CHML, CHST1, CLCA2, CNTD1, CNTN5, CNTNAP5, COL11A1, COL15A1, COLGALT1, CPED1, CRAMP1, CRIPAK, CSMD1, CSMD2, CSPG4, CTNNA2, DAB2IP, DAGLB,
DCHS1, DCHS2, DCXR, DDR1, DDX11, DDX12P, DDX28, DDX60, DDX60L, DENND2C, DENND4B, DIAPH3, DLL4, DMPK, DNAH3, DNAJC17, DNMBP, DOCK2, DOCK9, DSCAM, DSP, DYRK4, DZIP3, EBF2, EFCAB6,
EIF4G1, ELOA2, ENPP7, EPHA10, EPN1, EPS8, ERC2, EVC, EXOG, EYS, FAM120B, FAM124A, FAM135B, FAT3, FLNB, FMO1, FOXM1, FREM2, FSCN3, FUT6, GALNT6, GJD4, GK5, GPR83, GRM1,
GRM4, H2BC4, HABP2, HAVCR1, HBM, HDAC4, HES1, HLA-C, HMG20B, HMGCL, HTR5A, IFT80, INSC, IRF3, ITIH1, ITSN2, JAK3, KDM7A, KIAA0319, KIAA0586, KIR2DS4, KLHL24, KLHL40, KLK8, KLRC2,
KRT34, KRTAP4-6, LAMA3, LAMB4, LEUTX, LILRA2, LMO7, LONP1, LOXHD1, LRP1, LRP2, LRRC56, LTBP4, MACC1, MAP2K5, MAPKBP1, MARK3, MARVELD3, MATK, MCEE, MCM6, MCOLN2, MED25, MEGF8, MEI1,
MEOX1, MET, MGA, MGAM, MICALL2, MMEL1, MMP12, MRPL28, MTMR1, MTUS2, MUC12, MUC4, MUSTN1, MYH4, MYMK, MYO18A, MYO9A, NANOGP1, NAT1, NCAN, NCOA1, NECTIN3, NEURL4, NFATC2IP, NFIA,
NLRP11, NLRP4, NOC4L, NR4A1, NTN4, NUP160, NUP210, NYAP2, OBSCN, OCM2, OLAH, OR1F1, OR2L8, OR2T2, OR2T6, OR2Z1, OR4D6, OR4X1, OR52A4P, OR5P3, OR6K3, OSTM1, OTOG, P3H3, PANK4,
PARP12, PCDHB4, PCDHB6, PCDHB7, PCLO, PDE6B, PGLYRP3, PHF10, PHF12, PIGA, PITPNC1, PKD1L2, PKD1L3, PLEKHG4B, PLXNB2, PMM1, PMS2, POFUT4, POLE, POLG, POU5F1, PPM1B, PPP1R18, PPP1R26, PRAM1,
PRAMEF2, PRB2, PREX2, PRRC2C, PRXL2B, PSG3, PSME4, PTPN4, RAPGEF3, RASSF2, RBMS3, REEP6, RET, RFX2, RNF123, RNF17, ROR2, RYR2, RYR3, SAXO2, SCN11A, SDCBP, SEC16A, SEC31A, SELENBP1,
SELL, SEMA3A, SERPINB3, SETBP1, SGSM1, SHANK3, SLC11A2, SLC12A6, SLC1A5, SLC22A6, SLC22A9, SLC25A13, SLC26A5, SLC35F3, SLC4A1, SLC4A5, SLX4, SMG1, SNPH, SNRNP200, SON, SP1, SPEG, SPEN, SPHKAP,
SPPL2C, SPTA1, ST20, STAB2, STAG2, STAR, STEAP1, STEAP2, STK40, SUN1, SYTL3, TAS2R19, TBC1D13, TBC1D5, TCEA3, TCHH, TENM4, TGFBI, TH, TK1, TKFC, TLNRD1, TMCO5A, TMEM14EP, TMEM184A,
TMEM196, TMEM214, TMTC4, TNFAIP6, TNRC6A, TP53, TRAPPC9, TRIM22, TRIM33, TRIM55, TRIOBP, TRPC4, TSC2, TTC28, TTLL5, TTN, TUT1, UNC13C, UNG, UNK, UPK3B, USP40, UTS2R, VAPB, VIL1,
VWDE, WDR49, WDR90, WNK1, WNT1, YEATS2, ZBTB20, ZBTB45, ZDHHC2, ZFHX4, ZIK1, ZKSCAN7, ZNF224, ZNF319, ZNF487, ZNF518A, ZNF551, ZNF557, ZNF729, ZNF8, ZNF812P, ZNF99, ZRSR2P1, ZSCAN9
